Organism: Homo sapiens
Source: SynGO

Annotated genes (8):
- CCK (cholecystokinin): PMID 18088282 (intacttissue, radioisotope, antagonist)
- NPPA (natriuretic peptide A): PMID 24060848 (cultneuron, patchclamp, overexpression, antagonist)
- NPY (neuropeptide Y): PMID 22190627 (intacttissue, cultneuron, patchclamp, antagonist)
- NPY1R (neuropeptide Y receptor Y1): PMID 11677256 (cultneuron, enzymeassay, antagonist)
- NPY2R (neuropeptide Y receptor Y2): PMID 11677256 (cultneuron, enzymeassay, antagonist)
- NPY5R (neuropeptide Y receptor Y5): PMID 22190627 (cultneuron, patchclamp, antagonist)
- PENK (proenkephalin): PMID 355888 (intacttissue, radioimmunoassay, overexpression)
- VGF (VGF nerve growth factor inducible): PMID 14645472 (cultneuron, patchclamp, antagonist)

Synaptic term: synaptic signaling via neuropeptide
GO term: GO:0099538
